Organism: Homo sapiens
Source: miEAA, miRWalk GO mature

microRNAs (17):
hsa-miR-1-3p, hsa-miR-106b-5p, hsa-miR-10a-5p, hsa-miR-122-5p, hsa-miR-125b-5p, hsa-miR-132-3p, hsa-miR-16-5p, hsa-miR-18a-3p, hsa-miR-192-5p, hsa-miR-193b-3p, hsa-miR-215-5p, hsa-miR-26b-5p, hsa-miR-335-5p, hsa-miR-375-3p, hsa-miR-484, hsa-miR-93-5p, hsa-miR-98-5p

microRNA set: GO0005542 folic acid binding
